Gene set: hsa-miR-3187-5p
Species: Homo sapiens
Database: Harmonizome dataset TargetScan Predicted Nonconserved microRNA Targets
Link: http://www.targetscan.org/cgi-bin/targetscan/vert_70/targetscan.cgi?mirg=hsa-miR-3187-5p
Set type: microRNA
Association: target gene-microRNA associations predicted using nonconserved miRNA seed sequences
Measurement: association by computational motif search

Genes (767):
HLTF, MCF2, CARMIL1, TAL2, ICAM1, FAM3D, ZNF322P1, LOC200726, TRIM16L, SLC22A14, TCTN3, ZNF322, NME6, DDX11, HSPB7, GPR62, IFI6, TMEM37, LINC01465, SMAD6, IFI35, NBPF4, TRDMT1, TMEM41B, ESPN,
YTHDF1, TPI1, CCP110, FMO5, TRPC1, MED12L, ANKRD29, COLEC10, ARID1B, ZNF318, TMEM176B, HRNR, CLDN11, NLRP14, ZNF662, SRFBP1, JADE1, ZMYM4, PPP1R1A, GLUD1, MYBPC1, ENPP3, EMP2, CHURC1, POU6F1,
SPSB4, PDGFC, NDE1, SLC25A13, MYO15A, GIMAP6, DSTYK, KLK10, LMAN2L, LRTOMT, ARNT2, C1orf210, AHI1, VAMP3, SEPTIN4, RBM7, RNF207, ME1, SLC39A1, WDR31, FHIP2A, SLC36A2, CENPV, RPL31, NOB1,
FASTKD2, PUS1, CERCAM, AK9, CMKLR1, TULP3, LOC389831, EPS15, TOMM5, IL25, ACAD10, RTKN, MED23, TBK1, NHERF2, ATRIP, P2RX2, LRRC31, TMC5, RORC, RMI1, CHMP1B, PLOD1, NKPD1, CD86,
PPP1R3G, MEGF8, BLOC1S4, TMEM132E-DT, SREK1IP1, CLN5, POLM, METTL25B, ATAT1, TSC22D3, VCL, BTN2A1, DOHH, BRPF3, TMEM132C, XYLB, SRARP, ZNF488, NEFH, EFNA1, NSFL1C, PML, PSMC1, SLC7A4, MROH6,
PALM2AKAP2, ZNF516, UBXN10, HLA-DQB2, CHTOP, KDM2B, GGA3, ARHGAP6, GPR37L1, DCTN5, ARLN, MTHFD1, DOCK5, GPATCH2, PLCXD2, DAO, APOBEC3F, TTC22, SUDS3, GMPR, NETO1, GPR55, SLC7A14, MED27, IL22RA1,
ITGAL, HLA-DQB1, ACP3, MRI1, CSNK1D, SAMD12, TPSAB1, KASH5, HES6, RAB11FIP3, LINC02913, CIDEA, GRIN2D, TMEM233, CENPH, CMTR2, APPBP2, SOAT2, RNF4, TTC1, ADAP2, C1orf35, BORA, UBA52, RNF24,
RAI14, PXT1, CALCRL, HAPSTR1, FSTL3, FOXI1, CDHR5, ARHGEF12, VXN, RRP12, PHACTR2, ENO2, ERN1, GRHL2, ACAP3, SELPLG, USP20, CDC40, NFAM1, HMBOX1, ASTN2, SPHKAP, KRT84, ORAI2, CERS6,
PSMD9, PKM, ITGAM, ARFGEF1, EPN2, SYNGR1, ENO4, TSPAN11, FDX2, STAG3L3, IQGAP3, KRR1, SHOX, KHK, ADRA1D, PPP6R1, DUSP18, RD3, ERVV-1, FBXL18, SC5D, ATP10B, CCM2, LDLR, APLNR,
BIRC5, FAM124A, VPS8, TNFRSF19, ABCB8, SLC22A17, AFAP1, HNRNPD, TRAPPC1, AARSD1, ILDR1, ATXN7, CPSF2, VAX1, ZNHIT6, GABRD, PLA2G4D, MRAS, TAX1BP3, KRT75, S1PR5, TRARG1, NUDT19, DPYSL5, GLI2,
CLU, SNTB2, PNMA8B, YAP1, DIDO1, KCNB1, UNC13D, SYNDIG1, SIX6, RIPOR3, SEMA4D, RASGRF1, ZNF483, PPP4R1, TMEM219, MICU3, PRODH, PAK1, SNPH, TMEM127, COL4A5, RET, VAMP1, DUSP7, MICAL3,
GABRA3, JRK, CAV1, PIK3AP1, ZNF493, GAB2, B4GALNT1, IL26, NUDC, TSLIG3A, FOXM1, PPHLN1, HSPB8, LRP6, DNAI4, ADRA2B, FAT3, SLFNL1, RGS11, IFT81, PACRGL, WFDC8, NRK, IL12RB1, PRKCH,
OR2L2, TSNAX, RASAL3, SPRN, LYSMD4, ZNF678, MAP1LC3A, SETD4, CD40, EXOC2, NR5A2, SYNGR2, ITGA4, ZNF562, GORASP1, BNIP5, ATP5MC3, ZKSCAN7, LAD1, THAP3, NXT1, NSL1, AAR2, SLC39A8, GFAP,
TBX19, TRPC6, BPIFB4, VDR, KIAA0319L, HMGCL, CKAP4, CXCL6, CASS4, RNF19B, SRI, NUFIP2, MSL2, SYNDIG1L, ESS2, GLYR1, ALOX15, EMSY, TANGO6, AQP8, MYOZ2, IGSF11, LRIG2, FMOD, LHPP,
NPAS4, RNF148, ZNF530, GJC2, MMP16, PRPF38B, PAFAH1B2, EXD1, HOXA11, CEACAM7, PPP2R2B, TGM2, FLRT3, NINJ1, SIDT1, AASDHPPT, KCNA6, RSKR, WWC2, INPP5B, AKAP12, KIAA0930, LIPA, APOL1, SLC25A36,
TPRG1, ZNF557, EFHC1, FGF1, CPNE3, TMEM82, DAB2IP, CARD17P, ANKRD16, SLC5A1, MBOAT7, PIGW, KCTD4, MRPL42, SLC22A12, AGPAT1, NEK2, VSTM4, ALDH4A1, MAPK11, PGBDF, CDC50B, FANCE, KCNG1, TRAF3,
PSMD6, CAMK2A, PLGLB1, DUSP14, EEF2K, DZIP3, GJD3, CD22, PAX7, ADM2, AQP2, MYRIP, DEPDC5, PRSS8, PDGFRB, FOXP3, TMEM201, SLC25A12, PABIR3, KDM6A, IFT57, PADI6, PLGLB2, GABRA5, LYPLA1,
TNKS, ARF6, PDK2, CORO1B, ZNF549, RNF224, DET1, SPATA8, STK3, FCAR, CTCFL, FANCD2, FLCN, CD53, F2RL2, CNNM3, GSG1L, LPCAT3, PROSER2, SSTR5, LITAF, FKBP1A, INTS2, PEX5L, ITGB3BP,
MAST3, PIKFYVE, ZNF431, ORC1, FOXF2, FCRL1, PBX3, H6PD, HCAR1, GPD1, CD109, SLC7A5, GAREM2, LOXL1, MYEOV, CGREF1, CCL18, C2orf68, LRRN2, CYFIP2, TIMM10B, RNF216, SEC23IP, HAPLN3, ZNF595,
S1PR2, CAV3, LURAP1, RBM8A, PPP2R3B, CNP, ZNF367, PLAC8, ERMP1, ERO1A, MEOX1, CDH17, DPH2, POLR2J3, ZMPSTE24, F11R, SP140L, TMBIM1, TNFRSF21, MRPL11, FBXL7, SRR, IL36B, GAA, PHGR1,
UBE2QL1, TMT1A, USP9Y, IRF5, ZBTB14, UPB1, RBPMS, NAB2, SIKE1, FGF14, IL6R, CHMP2A, AIDA, TNFRSF8, DTD2, ASPH, ATXN7L3B, PADI3, TXNDC15, JAG2, PSMA5, FLOT1, ETV1, ANKRD6, UBOX5,
SLC30A2, TMEM14EP, LGI3, CREB5, UPK3BL1, ADGRA1, TRIL, EXOSC6, SUSD5, TMEM184C, CERK, DEF8, FAM110D, ATG7, STOM, SH3RF3, SP2, LANCL3, ARHGDIA, PHLDB2, CDH23, HPGD, FUS, TANGO2, TMC7,
ASPHD2, ZNF506, SCNM1, SYS1, PROM2, MARCHF1, ZNF786, DHRSX, CRIPTO, TMEM68, LEPR, MTMR7, BORCS5, GABRA1, SCNN1G, GSTCD, TLR4, M1AP, TNFAIP8L2-SCNM1, BRIP1, CD8A, MPP2, S100A7A, GTF2IRD2B, SOST,
SLC9A9, SLC9A2, RUMY2, BCKDHB, ZNF343, EPHA10, ZNF586, URB1, GREB1, UBE2O, SPATA6L, ALG9, UBASH3B, IL1RAP, FOXP4, MYO6, CEP128, ZBTB24, ZNF497, VENTX, LYPD8, RTCA, UTP11, TATDN3, GASK1B,
RUMY4, CDK2AP1, ABCA1, RTL4, TDRD10, RPS10-NUDT3, DENND4A, PLEKHH2, AMD1, HERPUD2, ZC3HAV1L, LDAH, SNX1, IL24, TFAP4, DOLPP1, GABRG3, LDAF1, EPB41L4A, NR2C2, NF1, RUNDC3A, PLAU, GTF2IRD2, THEM4,
RARB, KRT37, FABP2, LILRA6, FBXO22, GPKOW, MIR1915HG, GFER, UVRAG, KRT33B, SYT14, LAMTOR3, JAG1, NUDT3, RSPO3, OR2L13, ZSCAN29, NEDD8, TEAD3, PCBD2, BEND2, GPX3, KY, ZC3HAV1, ITPKB,
NIPSNAP1, TOGARAM1, MYL12B, PAQR4, STN1, MGAT5B, MON1B, CREBRF, ACAP2, AIRIM, COXFA4, TAF11, DAND5, ITPRID1, CEACAM6, PNPLA2, LMNTD1, ASXL3, C3orf38, GRAP, IQSEC3, SLC25A34, NICOL1, SLC5A8, FCRL5,
EFHD2, DELE1, PHKB, LAMC2, DHRS4L1, MYBPHL, SLC30A7, NTRK3, KCNIP1, WNT3A, TENT5B, TMED5, UBE2F, PDIA3, HIF3A, ABCG4, RPL23A, NECTIN2, MPIG6B, ARRDC2, C6orf132, SIRAL2, MTDH, SLC68A1, ALS2,
CNDP2, MPZL1, AS3MT, NDOR1, BBS1, CDKAL1, SPN, SLCO1A2, GSDMA, ZNF737, LIMS4, CD160, SYDE2, HADHA, STAT2, GBP6, MILR1, MAP1A, TCTN2, NME4, SLC25A47, SAR1A, ZNF69, RNF103-CHMP3, GLP1R,
BEND7, GOLM2, CHMP3, MELTF, EDA2R, PTPN18, CRB3, F8A1, ADAT2, LONRF3, S100A3, LIMS3, COQ6, SCARA5, SPEN, CCR2, TBC1D20, MTFR1L, EGF, JCAD, CXCL16, VKORC1, MUL1, STARD7-AS1, POU3F1,
MVD, ZBTB3, ASB1, SLC29A1, INA, C17orf75, ZIK1, GFPT1, ABCG1, COLGALT1, ALOXE3, NANP, CRP, TXLNB, SLC9B2, RBM19, TIFA
